Organism: Homo sapiens
Source: Enrichr library PFOCR Pathways 2023
Set type: genes read from a pathway figure of a published paper
Resource: https://pfocr.wikipathways.org/

Genes (9):
- CBL (Cbl proto-oncogene)
- EPO (erythropoietin)
- EPOR (erythropoietin receptor)
- GRB2 (growth factor receptor bound protein 2)
- JAK2 (Janus kinase 2)
- MPL (MPL proto-oncogene, thrombopoietin receptor)
- NF1 (neurofibromin 1)
- TET2 (tet methylcytosine dioxygenase 2)
- TPO (thyroid peroxidase)

Gene list: PMC2857179 F1
Study: PMC2857179
